microRNA set: TMEM167B
Species: Homo sapiens
Database: miEAA, miRTarBase mature

microRNAs (4):
- hsa-miR-4635
- hsa-miR-5586-3p
- hsa-miR-1264
- hsa-miR-365a-3p
